Organism: Danio rerio
Source: FishEnrichr library GO Biological Process GeneRIF Predicted zscore
Set type: genes predicted for the term from their co-expression with genes already linked to it

Genes (79):
ift56, scinla, cdkl1, pax6a, daw1, lrp2a, oca2, ncor1, ndrg1b, gja4, prok2, pdha1b, kif17, elovl4b, prnpa, gatd3l, gjd2b, cdc14aa, pgr, guca1ab.1, rbp3, cetn4, drc4, unc119a1, bbs7,
hs3st3l, ift54, gja10b, tp53bp2b, foxj1a, slc45a2, opn1lw2, smad7, cc2d2a, atp6v0ca, ift88, six3b, bbs1, sema6d, dzip1l, nme2a, rho, otx2b, abrab, fscn2b, camk1gb, vax1, cep72, sycp1, stra6,
opn4.1, pax6b, opn1lw1, six7, gnb1a, crb1, slc24a5, rhol, cep290, dnaaf4, vax2, dnaaf11, vamp2, itgb8, pde6c, pcdh15a, vsx1, cfap298, chrna6, thrb, dmrt1, cfap53, gnb5b, mitfa, aldh1a2,
slc16a8, slc2a10, odad3, gsdf

Set: photoreceptor cell maintenance (GO:0045494)
